compound 9 [PMID: 26937601]
Homo sapiens, Probes & Drugs

Targets (4):
- BACE1 (beta-secretase 1): inhibitor; biochemical pActivity 8.3; cellular pActivity 7.85
- HRH2 (histamine receptor H2): biochemical pActivity 5.31
- KCNH2 (potassium voltage-gated channel subfamily H member 2): biochemical pActivity 5.72
- MLNR (motilin receptor): biochemical pActivity 4.72
